Increased T Cell Proliferation MP:0005348
Mus musculus, Enrichr library MGI Mammalian Phenotype Level 4 2024

Set type: genes associated with a phenotype
Resource: http://www.informatics.jax.org/

Genes (102):
- Aire (autoimmune regulator)
- Appl1 (adaptor protein, phosphotyrosine interaction, PH domain and leucine zipper containing 1)
- Arhgef1 (Rho guanine nucleotide exchange factor 1)
- B3gnt2 (UDP-GlcNAc:betaGal beta-1,3-N-acetylglucosaminyltransferase 2)
- Birc2 (baculoviral IAP repeat-containing 2)
- Birc3 (baculoviral IAP repeat-containing 3)
- Btla (B and T lymphocyte associated)
- Cblb (Cbl proto-oncogene b)
- Ccr6 (C-C motif chemokine receptor 6)
- Cd274 (CD274 antigen)
- Cd276 (CD276 antigen)
- Cd5 (CD5 antigen)
- Cd59a (CD59a antigen)
- Cd74 (CD74 antigen (invariant polypeptide of major histocompatibility complex, class II antigen-associated))
- Cdkn1a (cyclin dependent kinase inhibitor 1A)
- Cdkn1b (cyclin dependent kinase inhibitor 1B)
- Chst3 (carbohydrate sulfotransferase 3)
- Cish (cytokine inducible SH2-containing protein)
- Dck (deoxycytidine kinase)
- Dgkz (diacylglycerol kinase zeta)
- Dtx1 (deltex 1, E3 ubiquitin ligase)
- Dusp14 (dual specificity phosphatase 14)
- Dusp22 (dual specificity phosphatase 22)
- Dusp4 (dual specificity phosphatase 4)
- Dusp5 (dual specificity phosphatase 5)
- E2f2 (E2F transcription factor 2)
- Eif2ak2 (eukaryotic translation initiation factor 2-alpha kinase 2)
- Elf4 (E74 like ETS transcription factor 4)
- Fasl (Fas ligand)
- Fgl2 (fibrinogen-like protein 2)
- Foxo3 (forkhead box O3)
- Foxp3 (forkhead box P3)
- Gadd45a (growth arrest and DNA-damage-inducible 45 alpha)
- Gadd45b (growth arrest and DNA-damage-inducible 45 beta)
- Gnai2 (G protein subunit alpha i2)
- Gpr132 (G protein-coupled receptor 132)
- Grap (GRB2-related adaptor protein)
- Hsh2d (hematopoietic SH2 domain containing)
- Ifnb1 (interferon beta 1, fibroblast)
- Ikzf1 (IKAROS family zinc finger 1)
- Ikzf3 (IKAROS family zinc finger 3)
- Il15ra (interleukin 15 receptor, alpha chain)
- Il2 (interleukin 2)
- Il20rb (interleukin 20 receptor beta)
- Il27ra (interleukin 27 receptor, alpha)
- Il31ra (interleukin 31 receptor A)
- Itgax (integrin alpha X)
- Jund (jun D proto-oncogene, AP-1 transcription factor subunit)
- Laptm5 (lysosomal-associated protein transmembrane 5)
- Lat (linker for activation of T cells)
- Map3k2 (mitogen-activated protein kinase kinase kinase 2)
- Map3k8 (mitogen-activated protein kinase kinase kinase 8)
- Map4k1 (mitogen-activated protein kinase kinase kinase kinase 1)
- Mapk8 (mitogen-activated protein kinase 8)
- Marchf7 (membrane associated ring-CH-type finger 7)
- Mbd2 (methyl-CpG binding domain protein 2)
- Mmp9 (matrix metallopeptidase 9)
- Mog (myelin oligodendrocyte glycoprotein)
- Mta2 (metastasis-associated gene family, member 2)
- Mxi1 (MAX interactor 1, dimerization protein)
- Ncoa3 (nuclear receptor coactivator 3)
- Ndfip1 (Nedd4 family interacting protein 1)
- Nfkb2 (nuclear factor of kappa light polypeptide gene enhancer in B cells 2, p49/p100)
- Nfkbia (nuclear factor of kappa light polypeptide gene enhancer in B cells inhibitor, alpha)
- Nos2 (nitric oxide synthase 2, inducible)
- Nup98 (nucleoporin 98)
- Pawr (pro-apoptotic WT1 regulator)
- Pip4k2c (phosphatidylinositol-5-phosphate 4-kinase, type II, gamma)
- Mbp (myelin basic protein)
- Psmb11 (proteasome (prosome, macropain) subunit, beta type, 11)
- Ptpn22 (protein tyrosine phosphatase, non-receptor type 22 (lymphoid))
- Rassf5 (Ras association (RalGDS/AF-6) domain family member 5)
- Relt (RELT tumor necrosis factor receptor)
- Rgcc (regulator of cell cycle)
- Rhoh (ras homolog family member H)
- Rnf128 (ring finger protein 128)
- Sac3d1 (SAC3 domain containing 1)
- Samsn1 (SAM domain, SH3 domain and nuclear localization signals, 1)
- Sell (selectin, lymphocyte)
- Sesn1 (sestrin 1)
- Sh2d1a (SH2 domain containing 1A)
- Lat2 (linker for activation of T cells family, member 2)
- Sox13 (SRY (sex determining region Y)-box 13)
- Spn (sialophorin)
- Spta1 (spectrin alpha, erythrocytic 1)
- St8sia1 (ST8 alpha-N-acetyl-neuraminide alpha-2,8-sialyltransferase 1)
- Stk17b (serine/threonine kinase 17b (apoptosis-inducing))
- Stk4 (serine/threonine kinase 4)
- Tbc1d10c (TBC1 domain family, member 10c)
- Tespa1 (thymocyte expressed, positive selection associated 1)
- Themis (thymocyte selection associated)
- Tnfrsf14 (tumor necrosis factor receptor superfamily, member 14 (herpesvirus entry mediator))
- Tnfrsf18 (tumor necrosis factor receptor superfamily, member 18)
- Tnfrsf21 (tumor necrosis factor receptor superfamily, member 21)
- Tnfrsf9 (tumor necrosis factor receptor superfamily, member 9)
- Tnfsf13 (tumor necrosis factor (ligand) superfamily, member 13)
- Traf1 (TNF receptor-associated factor 1)
- Trim5 (tripartite motif-containing 5)
- Tspan32 (tetraspanin 32)
- Txnip (thioredoxin interacting protein)
- URAHP
- Zbtb32 (zinc finger and BTB domain containing 32)
